# Eye Abnormalities

Organism: Homo sapiens
Source: miEAA, MNDR precursor

microRNAs (141):
hsa-mir-486-1, hsa-mir-196a-1, hsa-mir-181b-1, hsa-mir-376a-1, hsa-mir-3179-3, hsa-mir-181b-2, hsa-mir-320b-2, hsa-mir-203a, hsa-mir-1302-8, hsa-let-7a-2, hsa-mir-941-1, hsa-mir-135a-2, hsa-mir-1302-1, hsa-mir-218-1, hsa-mir-1302-3, hsa-mir-521-2, hsa-let-7f-2, hsa-mir-450a-1, hsa-mir-29b-2, hsa-mir-3130-1, hsa-let-7a-1, hsa-mir-518a-2, hsa-mir-138-1, hsa-mir-16-1, hsa-mir-548a-3,
hsa-mir-548a-1, hsa-mir-129-2, hsa-mir-133a-2, hsa-mir-329-2, hsa-mir-153-2, hsa-mir-514a-3, hsa-mir-515-2, hsa-mir-378d-1, hsa-mir-941-4, hsa-mir-515-1, hsa-mir-103b-2, hsa-mir-550a-1, hsa-mir-941-3, hsa-mir-513a-1, hsa-mir-1-1, hsa-mir-1302-5, hsa-mir-516a-2, hsa-mir-516b-2, hsa-mir-16-2, hsa-mir-1285-2, hsa-mir-7-1, hsa-mir-24-2, hsa-mir-1233-1, hsa-mir-19b-1, hsa-mir-29b-1,
hsa-mir-196a-2, hsa-mir-1184-1, hsa-mir-512-1, hsa-mir-509-2, hsa-mir-378d-2, hsa-mir-128-2, hsa-mir-9-3, hsa-mir-509-1, hsa-mir-320d-1, hsa-mir-1302-2, hsa-mir-514a-1, hsa-mir-516b-1, hsa-mir-133a-1, hsa-mir-30c-2, hsa-mir-101-1, hsa-mir-329-1, hsa-mir-1233-2, hsa-mir-3130-2, hsa-mir-320d-2, hsa-mir-103b-1, hsa-mir-512-2, hsa-mir-664a, hsa-mir-30c-1, hsa-mir-548d-1, hsa-mir-103a-1,
hsa-mir-24-1, hsa-mir-7-3, hsa-mir-124-3, hsa-mir-194-1, hsa-mir-548d-2, hsa-mir-26a-2, hsa-mir-320c-2, hsa-mir-663a, hsa-mir-19b-2, hsa-mir-1285-1, hsa-mir-371a, hsa-mir-181a-2, hsa-mir-450a-2, hsa-mir-526a-1, hsa-mir-105-2, hsa-mir-519a-2, hsa-let-7a-3, hsa-mir-550a-3, hsa-mir-199a-2, hsa-mir-218-2, hsa-mir-194-2, hsa-mir-1302-6, hsa-mir-103a-2, hsa-mir-550b-2, hsa-mir-181a-1,
hsa-mir-320c-1, hsa-mir-526a-2, hsa-mir-513a-2, hsa-mir-92a-2, hsa-mir-320b-1, hsa-mir-3179-1, hsa-mir-548a-2, hsa-mir-3179-2, hsa-mir-128-1, hsa-mir-451a, hsa-mir-376a-2, hsa-mir-519a-1, hsa-mir-9-2, hsa-mir-199a-1, hsa-mir-135a-1, hsa-mir-7-2, hsa-mir-129-1, hsa-mir-518a-1, hsa-mir-1302-4, hsa-mir-550b-1, hsa-let-7f-1, hsa-mir-9-1, hsa-mir-1-2, hsa-mir-509-3, hsa-mir-151a,
hsa-mir-516a-1, hsa-mir-1302-7, hsa-mir-138-2, hsa-mir-550a-2, hsa-mir-26a-1, hsa-mir-124-1, hsa-mir-105-1, hsa-mir-521-1, hsa-mir-101-2, hsa-mir-514a-2, hsa-mir-92a-1, hsa-mir-125b-2, hsa-mir-1972-1, hsa-mir-124-2, hsa-mir-153-1, hsa-mir-125b-1
